Organism: Homo sapiens
Source: Harmonizome dataset GO Biological Process Annotations 2025
Set type: biological process
Association: gene-biological process associations from curated gene annotations
Measurement: association by literature curation

Genes (27):
- ADTRP (androgen dependent TFPI regulating protein)
- AKT1 (AKT serine/threonine kinase 1)
- CDH5 (cadherin 5)
- CRIPTO3 (cripto, EGF-CFC family member 3)
- CTNND1 (catenin delta 1)
- EFNB2 (ephrin B2)
- EGR3 (early growth response 3)
- EHD4 (EH domain containing 4)
- EMP2 (epithelial membrane protein 2)
- EPHB4 (EPH receptor B4)
- FGF13 (fibroblast growth factor 13)
- GPLD1 (glycosylphosphatidylinositol specific phospholipase D1)
- GREM1 (gremlin 1, DAN family BMP antagonist)
- ID1 (inhibitor of DNA binding 1)
- KDR (kinase insert domain receptor)
- MIA3 (MIA SH3 domain ER export factor 3)
- MICALL1 (MICAL like 1)
- MYH9 (myosin heavy chain 9)
- NR4A1 (nuclear receptor subfamily 4 group A member 1)
- NRP1 (neuropilin 1)
- PACSIN2 (protein kinase C and casein kinase substrate in neurons 2)
- PIK3R3 (phosphoinositide-3-kinase regulatory subunit 3)
- ROBO1 (roundabout guidance receptor 1)
- SLIT2 (slit guidance ligand 2)
- SOX18 (SRY-box transcription factor 18)
- SRF (serum response factor)
- VEGFA (vascular endothelial growth factor A)

Gene list: blood vessel endothelial cell migration
The orderly movement of an endothelial cell into the extracellular matrix in order to form new blood vessels during angiogenesis. (Gene Ontology, GO_0043534)
Link: http://amigo.geneontology.org/amigo/term/GO:0043534
